Disease: Meier-Gorlin syndrome
Species: Xenopus tropicalis
Database: Alliance of Genome Resources disease annotations
Description: A syndrome that is characterized by bilateral underdevelopment of the external ear, short stature, absent or underdeveloped patellae and severe prenatal and postnatal growth retardation.
Identifier: DOID:0060306
Synonyms: ear, patella, short stature syndrome; EPS; microtia, absent patellae, micrognathia syndrome
Parent terms: is a syndrome; is a Congenital Microtia; is a Micrognathism; is a Growth Disorders
Child terms with annotated genes: Meier-Gorlin syndrome 9 (1); Meier-Gorlin syndrome 10 (1); Meier-Gorlin syndrome 8 (1); Meier-Gorlin syndrome 1 (1); Meier-Gorlin syndrome 2 (1); Meier-Gorlin syndrome 3 (1); Meier-Gorlin syndrome 4 (1); Meier-Gorlin syndrome 5 (1); Meier-Gorlin syndrome 6 (1); Meier-Gorlin syndrome 7 (1)
Evidence codes: IEA electronic annotation

Associated genes (7):
- bmp5 (bone morphogenetic protein 5): implicated via orthology, IEA based on Bmp5 (Mmu)
- cdc45 (cell division cycle 45): implicated via orthology, IEA based on CDC45 (Sce)
- cdc6 (cell division cycle 6): implicated via orthology, IEA based on cdc6 (Dre)
- gins3 (GINS complex subunit 3 (Psf3 homolog)): implicated via orthology, IEA based on PSF3 (Sce)
- mcm5 (minichromosome maintenance complex component 5): implicated via orthology, IEA based on MCM5 (Sce)
- orc1 (origin recognition complex subunit 1): implicated via orthology, IEA based on ORC1 (Sce)
- orc4 (origin recognition complex subunit 4): implicated via orthology, IEA based on ORC4 (Sce)

Further genes annotated to more specific terms (4):
- gmnn (geminin, DNA replication inhibitor)
- orc6 (origin recognition complex subunit 6)
- cdt1 (chromatin licensing and DNA replication factor 1)
- donson (downstream neighbor of SON)
